Organism: Caenorhabditis elegans
Source: WormBase anatomy annotations

Genes expressed here (1):
- tph-1 (Biopterin-dependent aromatic amino acid hydroxylase family profile domain-containing protein): WBPaper00060815

Structure: CP3
Male specific cell in ventral cord, not reconstructed
Identifier: WBbt:0004897
Parent terms: is a CP neuron; is a serotonergic neuron
